Organism: Homo sapiens
Source: DGIdb

Targets (10):
- NT5E (5'-nucleotidase ecto): NCI
- FOS (Fos proto-oncogene, AP-1 transcription factor subunit): NCI
- DPYD (dihydropyrimidine dehydrogenase): NCI
- MPO (myeloperoxidase): NCI
- FCGR3A (Fc gamma receptor IIIa): NCI
- NPPC (natriuretic peptide C): NCI
- XDH (xanthine dehydrogenase): NCI
- CCL21 (C-C motif chemokine ligand 21): NCI
- FCGR3B (Fc gamma receptor IIIb): NCI
- CCL18 (C-C motif chemokine ligand 18): NCI

Compound: IMMUNOTHERAPEUTIC AGENT
